# abnormal B-1a B cell morphology

Organism: Mus musculus
Source: Mouse Genome Informatics, Mammalian Phenotype annotations of single-gene genotypes

any structural anomaly of the B-1 B cell subset bearing the CD5 surface marker

Genes whose perturbation gives this phenotype (2):
- Igh (immunoglobulin heavy chain complex): Igh<tm1Leck>/Igh<+> PMID:19114667
- Ighm (immunoglobulin heavy constant mu): Ighm<tm1Msn>/Ighm<tm1Msn> PMID:9707605; Ighm<tm1Msn>/Ighm<tm1Msn> PMID:12471099

Further genes annotated to more specific terms (60):
Ptpn6, Malt1, Cd81, Tnip1, Dapp1, Hax1, Cd79a, Card11, Klhl6, Zeb1, Tg, Pik3ap1, Spi1, Themis, Mirc30, Sfn, Nfkb2, Btk, Cdh17, Cr2, Pnp, Blnk, Cd6, Bach2, Ikzf1,
Nfkbid, Pik3cd, Avpr1a, Nedd9, Cd79b, Ets1, Igh-J, Rorc, Fgfr4, Xrcc5, Cd72, Plcg2, Rac2, Atp11c, Dock2, Pik3r1, Arid3a, Atm, Plcl2, Klhl14, Siglecg, Bank1, Ebf1, Nfkb1, Aldh1l2,
Samsn1, Il6st, Sema4d, Niban3, Prkdc, Ptprc, Cd22, Tlr8, Prkcb, Arhgap17

Identifier: MP:0008164
Synonyms: abnormal B-1a B lymphocyte morphology; abnormal B-1a B-cell morphology; abnormal B-1a B-lymphocyte morphology; abnormal B1a cell
Parent terms: is a abnormal B-1 B cell morphology
Child terms with annotated genes: increased B-1a cell number (19); decreased B-1a cell number (44)
